# Ocular Muscular Dystrophy

Organism: Homo sapiens
Source: Enrichr library Rare Diseases AutoRIF ARCHS4 Predictions
Set type: genes associated with a disease
Resource: https://amp.pharm.mssm.edu/geneshot/

Genes (200):
PGAM2, KLHL31, LDHD, RHOQ, SPEG, FBP2, HSPB6, SVIL, RPL7P3, TRIM54, RTN2, FYCO1, AGL, COQ8A, FHL1, RP11-766F14.2, ESRRA, AMPD1, DCAF6, OGDH, KCNJ12, ACTN2, MYPN, DVL1, ANKRD2,
FITM1, CH17-472G23.4, WI2-1896O14.1, PGM1, NMRK2, FBXO40, APOBEC2, MYO18A, HSPB8, MYOT, SMCO1, TRDN, PYGM, ATP2A2, XIRP1, BTBD1, NDRG2, SYNPO, SMTNL2, ATP2A1, SLC41A1, ACTA1, SGCG, PROB1, TRIP10,
CLIC5, ASB10, PEBP4, TTN, BIN1, AC013461.1, TCAP, TMOD4, RBM24, PPDPFL, LRRC20, CLUH, HSPB7, NUCB1, PACSIN3, CA3, ANKRD23, SCN4A, SMYD1, IPO13, RPL3L, CACNG1, NFE2L1, GOT1, SH3BGR,
MYADML2, FABP3, TNNT1, NRAP, TNNC1, PLEKHM2, NEURL4, HRC, SMPX, TNNT3, LRRC39, PLPP7, PINK1, CDC42BPB, NT5C1A, PPP1R3C, CKM, MYOZ2, GABARAPL1, CSRP3, SNTA1, CAND2, JPH2, CORO6, MB,
MFN2, ENO3, MYH2, SRL, MYO18B, TNNI2, MYBPC2, SGCA, LMOD2, CASQ2, TCEA3, PTP4A3, MYOZ1, DES, ZBTB47, LRRC14B, HHATL, STAC3, TEF, COBL, CACNA1S, TMEM52, ACO2, UNC45B, MYOM2,
FXYD1, MYLK2, PDE4DIP, MYF6, ARHGEF11, DUSP13B, SHISA4, SEMA6C, MYOM1, HJV, ADPRHL1, GPD1L, ALPK3, TPM2, SYPL2, TNNC2, DNAJB2, PRKACA, TAOK2, MYOM3, COX6A2, TXLNB, ASB2, MYBPC1, SLC25A4,
ACADVL, PFKFB1, OBSCN, PDLIM3, PFKM, ADSS1, MRAS, SMTNL1, KLHL41, SCN1B, SYNM, XIRP2, MYL3, CMYA5, TRIM63, TMEM38A, MYL1, KLHL38, S100A1, CASQ1, NEB, KIF1C, SLN, SYNPO2L, ITGA7,
TOM1L2, PERM1, MYH7, OPTN, CRAT, C10orf71, USP13, RYR1, KIF13A, MAP4, KLHL40, STYXL2, DUSP3, ARHGEF10L, LDB3, CKMT2, ILRUN, FHL3, UCP3, PPP1R3A, FOXO4, MAST2, DHRS7C, NACC2, GYS1
